Organism: Homo sapiens
Source: Harmonizome dataset HuBMAP ASCT+B Annotations
Set type: cell type
Association: gene-cell type associations from curated genetic association studies
Measurement: association by various assays and literature curation

Genes (8):
- TM4SF1 (transmembrane 4 L six family member 1)
- PALMD (palmdelphin)
- PECAM1 (platelet and endothelial cell adhesion molecule 1)
- ADAMTS6 (ADAM metallopeptidase with thrombospondin type 1 motif 6)
- SERPINE2 (serpin family E member 2)
- MCTP1 (multiple C2 and transmembrane domain containing 1)
- UMOD (uromodulin)
- SLC14A1 (solute carrier family 14 member 1 (Kidd blood group))

Gene list: Kidney_CT1_Descending Vasa Recta Endothelial Cell
Link: http://purl.obolibrary.org/obo/CL_1001285
